PD231753
Homo sapiens, Probes & Drugs

Targets (8):
- KDM4E (lysine demethylase 4E): biochemical pActivity 5.05
- RAB9A (RAB9A, member RAS oncogene family): biochemical pActivity 5.25
- HTT (huntingtin): biochemical pActivity 6.0
- KMT2A (lysine methyltransferase 2A): biochemical pActivity 4.5
- MEN1 (menin 1): biochemical pActivity 4.5
- SMN1 (survival of motor neuron 1, telomeric): biochemical pActivity 4.85
- LMNA (lamin A/C): biochemical pActivity 7.1
- RORC (RAR related orphan receptor C): biochemical pActivity 5.25
